# PMC2721684__F1

Organism: Homo sapiens
Source: Harmonizome dataset PFOCR Pathway Figure Associations 2023
Set type: pathway

Signaling pathways triggered by TLR3, TLR4 and TLR1-TLR2 (Pathway Figure Optical Character Recognition, )

Genes (11):
- IRAK1 (interleukin 1 receptor associated kinase 1)
- IRAK2 (interleukin 1 receptor associated kinase 2)
- IRAK4 (interleukin 1 receptor associated kinase 4)
- IRF3 (interferon regulatory factor 3)
- MYD88 (MYD88 innate immune signal transduction adaptor)
- TBK1 (TANK binding kinase 1)
- TIRAP (TIR domain containing adaptor protein)
- TLR3 (toll like receptor 3)
- TLR4 (toll like receptor 4)
- TRAF3 (TNF receptor associated factor 3)
- TRAF6 (TNF receptor associated factor 6)

Study: PMC2721684
Link: https://pfocr.wikipathways.org/figures/PMC2721684__F1.html
